Set: DNA-directed RNA polymerase III complex (GO:0005666)
Species: Saccharomyces cerevisiae
Database: YeastEnrichr library GO Cellular Component 2018
Set type: genes annotated to a Gene Ontology cellular component

Genes (17):
RET1, RPB10, RPB5, RPB8, RPC10, RPC11, RPC17, RPC19, RPC25, RPC31, RPC34, RPC37, RPC40, RPC53, RPC82, RPO26, RPO31
